Set: dental enamel hypoplasia
Species: Homo sapiens
Database: Harmonizome dataset DISEASES Curated Gene-Disease Association Evidence Scores
Set type: disease
Association: gene-disease associations by integrating evidence from manual literature curation
Measurement: association by literature curation

Genes (12):
AMELX CNNM4 DLX3 ENAM FAM20A KLK4 MMP20 ODAPH ROGDI SACK1H SLC24A4 STIM1
